GO0034097 response to cytokine stimulus
Homo sapiens, miEAA, miRWalk GO mature

microRNAs (130):
hsa-miR-346, hsa-miR-183-5p, hsa-miR-132-3p, hsa-miR-30a-5p, hsa-miR-296-5p, hsa-miR-204-5p, hsa-miR-215-5p, hsa-miR-320a-3p, hsa-miR-27a-3p, hsa-miR-512-5p, hsa-miR-153-3p, hsa-miR-192-5p, hsa-miR-34a-5p, hsa-miR-146a-5p, hsa-miR-200a-3p, hsa-miR-484, hsa-miR-892b, hsa-miR-590-3p, hsa-miR-200c-3p, hsa-miR-122-5p, hsa-miR-99a-5p, hsa-miR-133a-3p, hsa-miR-222-3p, hsa-miR-199a-3p, hsa-miR-193a-3p,
hsa-miR-26b-5p, hsa-miR-518a-5p, hsa-miR-185-5p, hsa-let-7i-5p, hsa-let-7c-5p, hsa-miR-449a, hsa-miR-503-5p, hsa-miR-103a-3p, hsa-miR-375-3p, hsa-miR-20a-5p, hsa-miR-124-3p, hsa-miR-138-5p, hsa-miR-29a-3p, hsa-miR-101-3p, hsa-miR-214-3p, hsa-miR-128-3p, hsa-miR-100-5p, hsa-miR-26a-5p, hsa-miR-331-3p, hsa-miR-199a-5p, hsa-miR-10b-5p, hsa-miR-23a-3p, hsa-miR-15b-5p, hsa-miR-455-3p, hsa-miR-3679-3p,
hsa-miR-423-3p, hsa-miR-137-3p, hsa-miR-186-5p, hsa-miR-107, hsa-miR-155-5p, hsa-miR-335-5p, hsa-miR-29b-3p, hsa-miR-92b-3p, hsa-miR-24-3p, hsa-miR-342-3p, hsa-miR-181c-5p, hsa-miR-652-3p, hsa-miR-196b-5p, hsa-let-7a-5p, hsa-miR-30d-5p, hsa-miR-181d-5p, hsa-miR-378a-3p, hsa-miR-661, hsa-miR-181b-5p, hsa-miR-17-5p, hsa-miR-34b-5p, hsa-miR-451a, hsa-miR-3934-5p, hsa-miR-7-5p, hsa-miR-125b-5p,
hsa-miR-200b-3p, hsa-miR-630, hsa-miR-365a-3p, hsa-miR-96-5p, hsa-miR-324-3p, hsa-miR-143-3p, hsa-miR-23b-3p, hsa-miR-424-5p, hsa-miR-296-3p, hsa-miR-195-5p, hsa-miR-491-5p, hsa-miR-1908-5p, hsa-miR-181a-5p, hsa-let-7g-5p, hsa-miR-429, hsa-miR-145-5p, hsa-miR-148a-3p, hsa-miR-16-5p, hsa-miR-21-5p, hsa-miR-92a-3p, hsa-miR-301a-3p, hsa-miR-615-3p, hsa-miR-324-5p, hsa-miR-18a-3p, hsa-miR-182-5p,
hsa-miR-136-5p, hsa-miR-30c-5p, hsa-miR-149-5p, hsa-miR-221-3p, hsa-miR-98-5p, hsa-miR-10a-5p, hsa-miR-148b-5p, hsa-let-7b-5p, hsa-miR-24-2-5p, hsa-miR-1-3p, hsa-mir-491, hsa-miR-876-3p, hsa-miR-519a-3p, hsa-miR-151a-3p, hsa-miR-582-5p, hsa-miR-32-5p, hsa-miR-133b, hsa-miR-1226-3p, hsa-miR-744-5p, hsa-miR-342-5p, hsa-miR-34c-5p, hsa-miR-532-3p, hsa-miR-34b-3p, hsa-miR-1296-5p, hsa-miR-141-3p,
hsa-miR-93-5p, hsa-miR-15a-5p, hsa-miR-29c-3p, hsa-miR-663a, hsa-miR-193b-3p
